Therapeutic Target Database, clinical trial target

Drugs by highest clinical status
Phase 2: SYL-040012; Bamosiran

Function: The beta-2-adrenergic receptor binds epinephrine with an approximately 30-fold greater affinity than it does norepinephrine. Beta-adrenergic receptors mediate the catecholamine-induced activation of adenylate cyclase through the action of G proteins.
Class: mRNA target
Synonyms: Beta-2 adrenoreceptor (mRNA); Beta-2 adrenoceptor (mRNA); Beta-2 adrenergic receptor (mRNA); B2AR (mRNA); ADRB2R (mRNA)
Gene: ADRB2
Target: ADRB2 messenger RNA (ADRB2 mRNA)
